Organism: Homo sapiens
Source: ChEA3 tissue library, retina
Content: genes co-expressed with the factor in samples of this tissue

Co-expressed genes (300):
TAF1A, ZNF669, GCFC2, CCDC138, RP3-425C14.6, DBR1, NFXL1, AC007256.5, DEUP1, SUV39H2, RP11-568G11.4, FOXN2, TAS2R14, TAS2R20, GPATCH2, BCL11A, ZNF678, AC006042.8, RAB39A, CCT6A2P, RP11-573M3.3, HAUS1P3, C10orf105, DCLRE1C, CCNJ,
RIMKLBP2, N4BP2, PHF7, GPR19, ZNF107, PHOSPHO2, NSUN6, AC011290.5, ZNF141, PRORSD1P, AC092835.2, HINT1P2, AF131215.1, ZNF732, KRT18P63, ANKRD31, KIAA1586, TEX15, ZNF138, FAM217A, TAS2R46, PHB1P4, ARL5B, TAS2R19, GUF1,
TAS2R15P, ZSCAN12P1, RP11-631M21.7, KRR1P1, ZNF184, NDUFAF7, LRRC70, RP11-313C15.2, SPATA1, TGFBR1, RNF138P1, RP11-500K19.2, ACMSD, RP11-367O10.1, CLDN20, RP11-1036F1.1, MTF2, BLOC1S5, DDX18P5, PAPOLB, ZSCAN16, BEND4, NVL, PAPOLG, RMDN2,
RP11-378J18.6, ZNF852, ELOCP19, GSTCD, RP5-966M1.7, PNPT1P1, EBLN2, RP11-508N12.3, PTBP2, BMS1P2, ARHGEF33, ZNF35, AC069282.6, GUSBP3, RP11-87O11.1, TAS2R64P, ZSCAN23, TAS2R13, VDAC2P2, RPS2P41, FABP7P1, PTP4A2P2, SRSF12, AC073410.1, LCORL,
MTX3, PP2D1, DCP2, PHF14, DYNLT2, EEF1A1P32, RP11-723O4.6, AC083862.6, THUMPD2, RP5-916O11.3, LCOR, FSAF1, PMS1, BTG1P1, OSBPL9P4, RP11-340I6.6, TAS2R31, CBR4, RP11-613F22.6, TUBA5P, EIF3EP1, ZFP69, RP11-576C12.1, RP11-673D15.8, KBTBD6,
RP3-382I10.7, ALG10, RBM45, SP3, PCDHA5, RP11-210N13.1, FAM117B, SHLD3, ZHX1-C8orf76, CSNK2A3, COLEC11, ANKRD18EP, HADHAP1, TAS2R12P, TAS2R18P, GAPDHP42, RIF1, DDX59, H2BC27P, RP11-52I18.1, AGBL3, RP11-263K4.1, TAF13P2, ZNF485, KLHL23,
CHD1, CD207, RP11-423F24.3, AURKAP1, DNA2, RPL12P31, RP11-673D15.7, VDAC1P7, EGLN3P1, CDH12P2, TAS2R63P, RP4-777O23.3, WRN, RBM22P4, TMEM170B, RP11-476C8.2, TPR, NUDT19P4, ZMYM2, RP3-509L4.3, PRH2, ANGPTL3, SLC38A9, RP11-366M4.11, AC002429.4,
CRYZP1, RP11-777F6.3, CENPP, ODR4, RP11-278C7.1, RP11-746P2.3, SPAST, EXOSC3, DCAF16, ZRANB3, DHX15, DHX57, NCBP1, RP11-477E3.2, AC140076.1, TAS2R10, SLC39A10, SPDYA, ZNF602P, FCF1P5, PAQR3, ERCC8, ACVR2B, ZNF680, SEPSECS,
ZSCAN12, POGLUT2P1, ABCA11P, SPRTN, CNTLN, RBBP4P2, MRPS31P4, TAS2R50, RP11-484D2.3, RP11-974F13.5, PCDHA8, SUPT3H, RP11-815J4.6, MISFA, ENAH, ITPRIPL1, PTCD3, RMP64, BPHL, GS1-114I9.3, PIGFP2, LYG1, PBRM1, HLA-Z, TRIM60P18,
CAVIN4, SUMO4, AC073052.1, MTRF1, QRSL1, H2BC3, PRDX3P4, PRELID1P3, AC159540.14, RP11-39E3.5, MRPL22P1, RP11-477L16.2, CEP83, RP11-335G20.7, CHCHD4P5, GTPBP10, SLC23A1, PSAPL1, PELI1, ZKSCAN8P1, NUP35, MTCO3P15, SPATA31H1, CEP97, CTD-2266L18.1,
SLC10A7, SINHCAF, DUTP7, PCDHA2, RP4-814D15.1, RP11-536L3.4, AC092881.1, RP11-384B12.2, ACER2, RP11-551G24.2, RP11-18B3.2, DNAJC24, RP11-159H10.1, SRP72P2, CENPC, CAND1, PPAT, RP4-595K12.1, ANKRD61, RP3-415N12.1, HNRNPRP1, RPSAP41, CDCA4P1, WDR5B, NAA16,
CCNL2P1, AC064850.4, WDR33, RP11-588D3.1, LARP1B, GDI2P2, CREB3L4, RP11-290L1.4, CBX5P1, RNF2, RP11-216N14.7, CCT6A3P, ZNF718, LDHAL6FP, RP11-381E24.1, OSBPL9P5, ENPP7P4, TIAM2, RP11-10G15.4, TXNP6, ZSCAN25, SLCO5A1, RP11-504G3.4, HNRNPA1P29, RPS15AP18

Transcription factor: ZNF670 (zinc finger protein 670)
